USE1 (Homo sapiens): relations recorded in curated interaction databases

USE1 interacts with ACTA2 (IntAct) [PMID 19369418]; AIFM2 (IntAct) [PMID 19369418]; APEX1 (BioGRID) [PMID 28986522]; APOL2 (IntAct/BioGRID) [PMID 32296183]; APP (BioGRID) [PMID 21832049]; AQP6 (IntAct/BioGRID) [PMID 32296183]; ARHGEF2 (IntAct) [PMID 19369418]; ATP2A1 (BioGRID) [PMID 34079125]; B3GAT1 (BioGRID) [PMID 34079125]; BCAP31 (BioGRID) [PMID 34079125]; BET1 (BioGRID) [PMID 33961781]; BNIP1 (IntAct/BioGRID) [PMID 19369418, 26186194, 28514442, 33961781, 35271311]; BSCL2 (IntAct/BioGRID/HPRD) [PMID 16189514, 29892012, 31515488, 32296183]; C19orf25 (IntAct/BioGRID) [PMID 26186194, 28514442, 33961781]; C3orf52 (BioGRID) [PMID 33961781]; CA9 (BioGRID) [PMID 28692057]; CALN1 (IntAct/BioGRID) [PMID 32296183]; CARM1 (IntAct) [PMID 19369418]; CCDC70 (IntAct/BioGRID) [PMID 32296183]; CCM2L (IntAct/BioGRID) [PMID 32296183]; CDC42 (BioGRID) [PMID 31871319]; CFTR (IntAct) [PMID 36012204]; CKAP4 (BioGRID) [PMID 34079125]; CREB3 (IntAct/BioGRID) [PMID 21516116, 29892012, 31515488]; CSN2 (BioGRID) [PMID 33961781].
USE1 interacts with DDX3X (IntAct) [PMID 19369418]; DDX4 (IntAct) [PMID 19369418]; DDX5 (IntAct) [PMID 19369418]; DERL1 (BioGRID) [PMID 34079125]; DNAJC1 (BioGRID) [PMID 33957083]; DNAJC10 (IntAct) [PMID 19369418]; DNAJC16 (BioGRID) [PMID 33957083]; DNAJC25 (BioGRID) [PMID 33957083]; EBP (IntAct/BioGRID) [PMID 32296183]; ELOVL5 (BioGRID) [PMID 34079125]; EMD (BioGRID) [PMID 34079125]; EPHA2 (BioGRID) [PMID 36736316]; EPHB2 (BioGRID) [PMID 36736316]; EPHB4 (BioGRID) [PMID 36736316]; FKBP8 (BioGRID) [PMID 32877691]; GJD3 (BioGRID) [PMID 34079125]; GOSR1 (BioGRID) [PMID 33961781, 35271311]; GOSR2 (BioGRID) [PMID 33961781]; HNF4A (BIND) [PMID 14988562]; HNRNPA0 (IntAct) [PMID 19369418]; HNRNPA1 (IntAct) [PMID 19369418]; HNRNPA2B1 (IntAct) [PMID 19369418]; HNRNPA3 (IntAct) [PMID 19369418]; HNRNPAB (IntAct) [PMID 19369418]; HNRNPD (IntAct) [PMID 19369418].
USE1 interacts with HNRNPDL (IntAct) [PMID 19369418]; HNRNPF (IntAct) [PMID 19369418]; HNRNPH3 (IntAct) [PMID 19369418]; HNRNPK (IntAct) [PMID 19369418]; HNRNPR (IntAct) [PMID 19369418]; HNRNPU (IntAct) [PMID 19369418]; HNRNPUL1 (IntAct) [PMID 19369418]; HRAS (IntAct) [PMID 30194290]; HS2ST1 (BioGRID) [PMID 33961781]; HSD17B11 (BioGRID) [PMID 34079125]; HSD3B7 (BioGRID) [PMID 34079125]; HSPD1 (IntAct) [PMID 19369418]; ILF2 (IntAct) [PMID 19369418]; ISYNA1 (IntAct) [PMID 19369418]; IVNS1ABP (IntAct) [PMID 19369418]; JAGN1 (IntAct/BioGRID) [PMID 32296183]; KCNN4 (BioGRID) [PMID 33961781]; KRAS (IntAct/BioGRID) [PMID 30194290]; KXD1 (BioGRID) [PMID 33961781]; LDAF1 (BioGRID) [PMID 33961781]; LMBR1L (BioGRID) [PMID 31073040]; LMNA (BioGRID) [PMID 24623722, 32344865]; LNPK (BioGRID) [PMID 34079125]; LRRC59 (BioGRID) [PMID 34079125]; MARCKS (BioGRID) [PMID 34079125].
USE1 interacts with MEOX2 (IntAct/BioGRID) [PMID 25416956]; MFSD14B (IntAct/BioGRID) [PMID 32296183]; MGLL (IntAct/BioGRID) [PMID 26186194, 28514442]; NAPA (IntAct/BioGRID) [PMID 26186194, 30833792, 33961781, 35271311]; NAPG (BioGRID) [PMID 33961781]; NAT10 (BioGRID) [PMID 33961781]; NBAS (IntAct/BioGRID) [PMID 19369418, 26186194, 28514442, 33961781]; NRAS (IntAct/BioGRID) [PMID 30194290]; NSF (IntAct) [PMID 19369418]; NUP155 (BioGRID) [PMID 34079125]; NUP35 (BioGRID) [PMID 32344865]; OTULINL (BioGRID) [PMID 31056421]; PABPC1 (IntAct) [PMID 19369418]; PANX1 (BioGRID) [PMID 34079125]; PCDHB7 (IntAct/BioGRID) [PMID 28514442, 33961781]; PDCD11 (BioGRID) [PMID 33961781]; PLEKHA4 (BioGRID) [PMID 31091453]; POLDIP3 (BioGRID) [PMID 33961781]; POLR2A (IntAct) [PMID 19369418]; PRMT1 (IntAct) [PMID 19369418]; PRPF39 (IntAct) [PMID 19369418]; PXMP2 (BioGRID) [PMID 34079125]; RAB4A (BioGRID) [PMID 34079125]; RAB7A (BioGRID) [PMID 34432599]; RAC2 (BioGRID) [PMID 31871319].
USE1 interacts with RBM14 (IntAct) [PMID 19369418]; REEP5 (BioGRID) [PMID 34079125]; RHBDD1 (BioGRID) [PMID 31177093]; RHOA (BioGRID) [PMID 31871319]; RHOC (BioGRID) [PMID 31871319]; RINT1 (IntAct/BioGRID) [PMID 19369418, 26186194, 28514442, 33961781]; RNF4 (BioGRID) [PMID 29180619]; RPN1 (BioGRID) [PMID 34079125]; RPN2 (BioGRID) [PMID 34079125]; RPS3 (IntAct) [PMID 19369418]; RPSA (IntAct) [PMID 19369418]; SCFD1 (IntAct/BioGRID) [PMID 19369418, 26186194, 28514442, 33961781, 35271311]; SCFD2 (IntAct/BioGRID) [PMID 26186194, 28514442, 33961781]; SCN3B (IntAct/BioGRID) [PMID 32296183]; SEC22B (IntAct/BioGRID) [PMID 28514442, 33961781]; SEC23A (IntAct) [PMID 19369418]; SEC24C (IntAct) [PMID 19369418]; SEC61B (BioGRID) [PMID 32788342, 34079125]; SEC62 (BioGRID) [PMID 34079125]; SNAP47 (BioGRID) [PMID 33961781]; SSR1 (BioGRID) [PMID 34079125]; ST7 (BioGRID) [PMID 29395067]; STIM1 (BioGRID) [PMID 34079125]; STX12 (IntAct/BioGRID) [PMID 26186194, 28514442, 33961781]; STX17 (BioGRID) [PMID 33961781].
USE1 interacts with STX18 (IntAct/BioGRID) [PMID 19369418, 26186194, 28514442, 33961781, 35271311]; STX1A (IntAct/BioGRID) [PMID 32296183]; STX3 (BioGRID) [PMID 35271311]; STX4 (IntAct/BioGRID) [PMID 32296183, 34079125]; STX5 (IntAct/BioGRID) [PMID 26186194, 28514442, 33961781]; STX7 (IntAct/BioGRID) [PMID 26186194, 28514442, 33961781]; STX8 (BioGRID) [PMID 33961781]; TFG (IntAct) [PMID 19369418]; TIAL1 (IntAct) [PMID 19369418]; TMEM216 (IntAct/BioGRID) [PMID 26638075]; TMEM86B (IntAct/BioGRID) [PMID 32296183]; TMPO (BioGRID) [PMID 34079125]; TMT1A (BioGRID) [PMID 34079125]; TRIM27 (IntAct/BioGRID) [PMID 25416956]; TRMT6 (IntAct) [PMID 19369418]; TRMT61A (IntAct) [PMID 19369418]; TTYH1 (BioGRID) [PMID 33961781]; TYW5 (IntAct/BioGRID) [PMID 26186194, 28514442, 33961781]; VAMP3 (BioGRID) [PMID 33961781]; VAMP4 (IntAct/BioGRID) [PMID 28514442, 33961781]; VAMP5 (IntAct/BioGRID) [PMID 30833792, 33961781]; VTI1B (BioGRID) [PMID 33961781]; YKT6 (BioGRID) [PMID 33961781]; ZRANB1 (BioGRID) [PMID 35944360]; ZW10 (IntAct/BioGRID) [PMID 19369418, 26186194, 28514442, 33961781].